# Tyrphostin B42

Organism: Homo sapiens
Source: DSigDB
Evidence: PubChem bioassay activity

Targets (17):
- CBX1 (chromobox 1): Potency 10.0 uM
- POLH (DNA polymerase eta): Potency 11.2202 uM
- STK33 (serine/threonine kinase 33)
- EHMT2 (euchromatic histone lysine methyltransferase 2): Potency 4.7444 uM; Potency 5.0119 uM; Potency 5.6234 uM
- IDE (insulin degrading enzyme)
- HSPA5 (heat shock protein family A (Hsp70) member 5): Potency 25.1189 uM
- BAZ2B (bromodomain adjacent to zinc finger domain 2B): Potency 12.5893 uM
- ALPI (alkaline phosphatase, intestinal)
- HSP90AA1 (heat shock protein 90 alpha family class A member 1)
- GMNN (geminin DNA replication inhibitor): Potency 8.9125 uM
- TDP1 (tyrosyl-DNA phosphodiesterase 1): Potency 29.8554 uM
- KCNH2 (potassium voltage-gated channel subfamily H member 2): Potency 12.5893 uM
- CYP1A2 (cytochrome P450 family 1 subfamily A member 2)
- GLS (glutaminase): Potency 0.5623 uM
- HIF1A (hypoxia inducible factor 1 subunit alpha): Potency 10.0 uM
- PLA2G7 (phospholipase A2 group VII)
- CYP3A4 (cytochrome P450 family 3 subfamily A member 4): Potency 15.8489 uM
